Set: PMC2645904__F3
Species: Homo sapiens
Database: Harmonizome dataset PFOCR Pathway Figure Associations 2024
Description: Schematic representations of potential signaling pathways involved in serum-deprived retinal ganglion cell-5 cells (Pathway Figure Optical Character Recognition, )
Study: PMC2645904
Link: https://pfocr.wikipathways.org/figures/PMC2645904__F3.html
Set type: pathway
Association: protein-pathway associations extracted from figures in published literature
Measurement: association by literature curation

Genes (14):
- DNASE1 (deoxyribonuclease 1)
- FOS (Fos proto-oncogene, AP-1 transcription factor subunit)
- EGF (epidermal growth factor)
- IFNG (interferon gamma)
- UXS1 (UDP-glucuronate decarboxylase 1)
- ETS1 (ETS proto-oncogene 1, transcription factor)
- TGFB2 (transforming growth factor beta 2)
- PPARA (peroxisome proliferator activated receptor alpha)
- KCNJ1 (potassium inwardly rectifying channel subfamily J member 1)
- ACADM (acyl-CoA dehydrogenase medium chain)
- PPARGC1A (PPARG coactivator 1 alpha)
- RXRA (retinoid X receptor alpha)
- ALB (albumin)
- TEAD2 (TEA domain transcription factor 2)
